zinc toxicity resistant
Caenorhabditis elegans, WormBase phenotype annotations

Animals fail to exhibit toxicity to the concentration of zinc that elicits a response in control animals. Alternatively, animals require increased concentration or longer exposure to this compound to elicit the response compared to control animals. In C. elegans toxic responses to zinc include delayed development or lethality.

Identifier: WBPhenotype:0001750
Parent terms: is a chemical resistant; is a zinc response variant

Genes whose perturbation gives this phenotype (2):
- haly-1 (Histidine ammonia-lyase): (allele) WBPaper00031911
- natc-1 (Protein MAK10 homolog): (allele) WBPaper00031911
